# EBF3 (EBF transcription factor 3) (part 3 of 4)

Organism: Homo sapiens
Source: UniBind robust binding sites
Method: ChIP-seq peaks with a well-placed motif match, within 1000 bases of a transcription start site; from most of the collection's experiments

Genes with a site, most supported first, continued:
CHST8, ENSG00000277013, ENSG00000289539, LSM14A, GARRE1, AC010504.1, AC020910.2, ENSG00000269811, ENSG00000279971, ZNF302, SCGB2B2, ENSG00000279329, ZNF181, AC020910.5, LINC02965, GRAMD1A, ENSG00000269303, ENSG00000288942, FFAR2, TMEM147, TMEM147-AS1, AD000090.1, COX6B1, IGFLR1, U2AF1L4,
ENSG00000188223, PSENEN, ENSG00000267120, PROSER3, APLP1, RN7SL402P, NFKBID, ENSG00000280194, SDHAF1, SYNE4, ALKBH6, ENSG00000248101, LOC101927572, CLIP3, ENSG00000280023, TBCB, ZNF146, ZNF565, ZFP14, ENSG00000266973, ZFP82, ZNF566, ZNF566-AS1, AC092295.1, ZNF260,
ZNF529, ZNF529-AS1, ZNF382, ZNF461, ENSG00000225975, ZNF567, ZNF850, ZNF850-DT, ZNF790, ZNF345, ENSG00000291239, ZNF829, ZNF568, ZNF420, AC010632.1, ZNF585A, ZNF585B, ZNF383, ZNF875, ZNF527, ZNF570, ZNF569, ZNF793, ZNF793-AS1, ZNF540,
ZNF571-AS1, ZNF781, ZNF607, ENSG00000267552, SIPA1L3, WDR87, DPF1, PPP1R14A, YIF1B, CATSPERG, AC005625.1, PSMD8, TSLIG3C, MAP4K1, EIF3K, HNRNPL, SIRT2, NFKBIB, SARS2, MRPS12, FBXO17, AC011455.6, FBXO27, GMFG, SAMD4B,
AC011445.2, PLEKHG2, SUPT5H, TIMM50, DLL3, EID2B, AC011500.3, EID2, DYRK1B, PSMC4, ZNF546, ZNF780B, ZNF780A, AC005614.1, ENSG00000269749, MAP3K10, TTC9B, AKT2, PLD3, C19orf47, SERTAD1, AC010271.2, SERTAD3, SERTAD3-AS1, SPTBN4,
SHKBP1, LTBP4, NUMBL, COQ8B, ITPKC, RAB4B, ENSG00000171570, EGLN2, HNRNPUL1, CCDC97, LOC105372401, AC011462.4, EXOSC5, BCKDHA, DMAC2, RABAC1, GRIK5, ZNF574, ENSG00000289115, DEDD2, CIC, PAFAH1B3, PRR19, MEGF8, ENSG00000213904,
PHLDB3, ZNF575, XRCC1, PINLYP, ZNF576, IRGQ, SRRM5, ZNF428, SMG9, ZNF45, ZNF221, ZNF230, ZNF230-DT, ZNF223, ZNF284, ZNF224, ZNF234, ENSG00000289428, ZNF233, ZNF235, ZNF112, ENSG00000267173, ZNF285, ZNF180, PVR,
TOMM40, ENSG00000267282, APOC1P1, CLPTM1, CLASRP, GEMIN7, PPP1R37, ENSG00000267348, AC005757.1, PPP1R13L, ERCC1, FOSB, OPA3, EML2, QPCTL, SNRPD2, ENSG00000279407, FBXO46, SYMPK, FOXA3, IRF2BP1, MYPOP, CCDC61, HIF3A, PPP5C,
PNMA8C, ENSG00000279161, DACT3, PRKD2, SLC1A5, AC008622.2, AP2S1, NPAS1, ZC3H4, SAE1, MIR3190, MIR3191, CCDC9, AC008532.1, KPTN, ENSG00000268061, NAPA, BICRA, AC010519.1, BICRA-AS2, SELENOW, PLA2G4C, AC011466.1, CARD8, CARD8-AS1,
ZNF114, ENSG00000268186, ODAD1, SYNGR4, TMEM143, KDELR1, GRIN2D, GRWD1, LMTK3, DBP, SEC1P, CA11, MAMSTR, IZUMO1, HSD17B14, NUCB1, BAX, FTL, GYS1, RUVBL2, CGB2, SNRNP70, PPFIA3, C19orf73, TRPM4,
TEAD2, DKKL1, PIH1D1, ALDH16A1, RPL13A, RPS11, PRRG2, NOSIP, PRR12, RRAS, PRMT1, FUZ, PTOV1, PTOV1-AS1, PNKP, TBC1D17, AKT1S1, IL4I1, ATF5, NUP62, VRK3, ZNF473, ZNF473CR, ZNF473-AS1, KCNC3,
AC008655.2, NR1H2, POLD1, MYBPC2, ENSG00000289950, JOSD2, SYT3, C19orf48P, CTU1, ETFB, AC008750.5, ENSG00000269388, LINC01530, ZNF577, ZNF649-AS1, ZNF649, ZNF350, ZNF615, ZNF432, AC011468.5, ZNF616, PPP2R1A, ZNF610, ZNF880, ZNF808,
ZNF701, ZNF83, LOC122539214, ZNF611, ZNF600, ZNF28, ZNF468, ZNF320, ZNF321P, ZNF816, ZNF816-ZNF321P, ZNF160, ZNF677, ENSG00000290987, ZNF845, ZNF525, ZNF765, ZNF761, TPM3P9, ZNF331, MYADM, ENSG00000228323, LENG1, TMC4, TSEN34,
RPS9, AC245052.1, ENSG00000224579, LENG8, LENG8-AS1, LENG9, PPP1R12C, AC010327.8, SYT5, TMEM86B, KMT5C, AC020922.4, RPL28, UBE2S, ZNF628, ENSG00000269859, ZNF579, ZNF524, FIZ1, ZNF865, ZNF581, CCDC106, U2AF2, LINC01864, ZNF787,
ZNF444, ZSCAN5A, ZSCAN5A-AS1, AC006116.9, ZNF542P, ZNF582, ZNF582-DT, ZNF583, ZNF667-AS1, ZNF667, ZNF471, ZNF470, ZNF470-DT, ZNF264, ZNF805, ZNF460, ZNF460-AS1, ZNF304, ZNF548, ENSG00000269533, ZNF17, ZNF749, ZNF773, ZNF549, ZIK1,
ZNF530, ZNF211, TPRG1LP1, ZNF551, ENSG00000269026, ZNF552, ENSG00000268750, ZNF587B, ZNF814, ZNF256, LOC124904784, ZNF274, ZNF544, ENSG00000283515, ZNF8-ERVK3-1, ZNF8-DT, ZNF8, A1BG-AS1, ZNF497, ENSG00000252211, ENSG00000268230, ENSG00000269054, ZNF837, RPS5, MIR4754,
ZNF584, ENSG00000232098, ZNF324, ZNF446, AC012313.7, SLC27A5, ZBTB45, TRIM28, RN7SL525P, RPL23AP79, LOC105373346, TMEM18, TMEM18-DT, LOC105373390, ENSG00000288786, RNASEH1, RNASEH1-DT, ENSG00000286905, RPS7, LOC124907726, COLEC11, AC010907.2, ENSG00000232044, GRASLND, AC007463.1,
ENSG00000236008, ID2, ID2-AS1, KIDINS220, AC093904.1, ITGB1BP1, CPSF3, IAH1, ADAM17, ENSG00000271855, YWHAQ, AC082651.4, TAF1B, AC010969.1, AC104794.3, RRM2, HPCAL1, NOL10, RN7SL832P, RNU7-176P, KCNF1, FLJ33534, CIMIP5, E2F6, AC012456.2,
MIR3681HG, NBAS, DDX1, MYCNUT, MYCN, AC130710.1, LOC124900535, AC010745.2, RAD51AP2, VSNL1, SMC6, GEN1, RDH14, LINC01376, MIR4757, TTC32, ENSG00000271991, LAPTM4A, ENSG00000223734, PUM2, HS1BP3, AC115619.1, APOB, ENSG00000224361, WDCP,
TP53I3, CENPO, PTRHD1, ADCY3, DNAJC27, DNAJC27-AS1, EFR3B, POMC, DNMT3A, RAB10, GAREM2, HADHA, HADHB, SELENOI, ADGRF3, DRC1, OTOF, CIB4, KCNK3, SLC35F6, DPYSL5, TMEM214, AC013403.2, EMILIN1, KHK,
ABHD1, SLC5A6, ATRAID, MPV17, GTF3C2, GTF3C2-AS2, EIF2B4, SNX17, ZNF513, FNDC4, ZNF512, ENSG00000259080, SUPT7L, SLC4A1AP, MRPL33, BABAM2, RBKS, BABAM2-AS2, TRMT61B, WDR43, CLIP4, ALK, LBH, LCLAT1, AC009305.1,
GALNT14, EHD3, MEMO1, DPY30, ENSG00000288937, SPAST, YIPF4, BIRC6, TTC27, LTBP1, ENSG00000119812, EIF2AK2, SULT6B1, CEBPZOS, NDUFAF7, CEBPZ, RMDN2, CYP1B1, CYP1B1-AS1, ATL2, LINC02613, ENSG00000271443, GALM, DHX57, MORN2,
SOS1, CDKL4, THUMPD2, ENSG00000227028, SLC8A1, ENSG00000288992, LINC01914, AC013480.1, COX7A2L, MTA3, KCNG3, LINC01819, AC010883.3, ZFP36L2, LINC01126, PLEKHH2, DYNC2LI1, PREPL, CAMKMT, SIX2, SRBD1, ENSG00000228481, ENSG00000232696, RHOQ, ATP6V1E2,
CRIPT, PIGF, TTC7A, MCFD2, AC073283.2, EPCAM, ENSG00000234690, PPP1R21, ENSG00000272663, STON1-GTF2A1L, STON1, CHAC2, ERLEC1, ENSG00000115239, PSME4, ACYP2, ENSG00000289065, CIMIP6, SPTBN1, EML6, RTN4, ENSG00000290071, RPS27A, CLHC1, MTIF2,
CCDC88A, PPP4R3B-DT, PPP4R3B, PNPT1, FANCL, AC007250.1, ENSG00000233723, RN7SL361P, PAPOLG, REL, REL-DT, PUS10, PEX13, SANBR, ENSG00000212978, DEMA1, USP34, USP34-DT, LOC107985767, ENSG00000289855, FAM161A, ENSG00000289247, COMMD1, B3GNT2, EHBP1,
MDH1, WDPCP, UGP2, ENSG00000289943, VPS54, PELI1, AC012368.1, ENSG00000288932, LGALSL, ENSG00000223935, AFTPH, ENSG00000260101, ENSG00000288986, SLC1A4, CEP68, LINC02245, RAB1A, ACTR2, ENSG00000273763, SPRED2, PPP3R1, AC017083.1, CNRIP1, APLF, FBXO48,
ANTXR1, GFPT1, NFU1, GMCL1, MXD1, PCBP1, PCBP1-AS1, LINC01816, C2orf42, TIA1, PCYOX1, ADD2, RN7SL160P, TEX261, LOC105374796, ENSG00000258881, NAGK, AC007881.3, PAIP2B, EXOC6B, SPR, SFXN5, SMYD5, FBXO41, ALMS1,
ENSG00000285068, STAMBP, DGUOK, TET3, AC073046.1, ENSG00000257800, AC073263.1, BOLA3, BOLA3-DT, MOB1A, MTHFD2, AC073263.2, SLC4A5, DCTN1, WDR54, ENSG00000159239, C2orf81, RTKN, MOGS, AC005041.5, AC005041.3, PCGF1, TLX2, AUP1, HTRA2,
DOK1, LOXL3, SEMA4F, LOC102724482, LOC124906195, GCFC2, AC005034.6, AC110614.1, LRRTM4, SUCLG1, ENSG00000289076, DNAH6, AC022210.2, LINC01964, TGOLN2, ENSG00000290110, SH2D6, AC062037.3, GGCX, VAMP8, RNF181, ENSG00000288858, SFTPB, RNU1-38P, ST3GAL5,
POLR1A, PTCD3, IMMT, AC009309.1, KDM3A, CHMP3, RMND5A, ANAPC1P2, SMYD1, EIF2AK3, EIF2AK3-DT, RPIA, ENSG00000291142, ZNF514, ZNF2, ENSG00000289685, FAHD2A, ANKRD36C, ENSG00000291176, AC012307.1, STARD7, ENSG00000204685, TMEM127, CIAO1, AC021188.1,
ITPRIPL1, NCAPH, LMAN2L, SEMA4C, ANKRD36, ANKRD36B, ACTR1B, LOC124900516, ZAP70, TMEM131, AC092675.1, CNGA3, AC092675.2, INPP4A, UNC50, COA5, MGAT4A, TSGA10, LIPT1, ENSG00000273155, MITD1, MRPL30, TXNDC9, EIF5B, REV1,
LONRF2, TBC1D8, TBC1D8-AS1, CNOT11, MAP4K4, AC007271.1, IL18R1, ROSSALIND, ENSG00000235319, TGFBRAP1, TSLIG2, ENSG00000272994, FHL2, NCK2, UXS1, ST6GAL2, LINC01886, SULT1C4, GCC2, LIMS1, GCC2-AS1, LIMS1-AS1, SH3RF3, ENSG00000259863, AC068491.3,
ENSG00000227842, ANAPC1, MERTK, ZC3H8, ZC3H6, POLR1B, CHCHD5, SLC20A1, ENSG00000237753, ENSG00000225398, PGM5P4-AS1, SLC35F5, ACTR3, ACTR3-AS1, AC110769.2, DDX18, INSIG2, STEAP3, DBI, C2orf76, TMEM37, CFAP221, TMEM177, PTPN4, EPB41L5,
RALB, AC018866.1, GLI2, CLASP1, NIFK-AS1, NIFK, AC012508.1, AC012508.2, LOC105373604, CYP27C1, ERCC3, AC068282.1, MAP3K2, MAP3K2-DT, MIR4783, IWS1, LIMS2, WDR33, ENSG00000229758, RNA5SP103, LINC02572, ENSG00000286957, ENSG00000234398, VMA22, IMP4,
PTPN18, AC140481.2, Metazoa_SRP, AMER3, LOC124907890, SMIM39, PLEKHB2, SMPD4BP, MZT2A, LINC03124, ENSG00000290902, AC097532.2, AC097532.3, ENSG00000230992, GPR39, ENSG00000228721, RAB3GAP1, R3HDM1, DARS1, DARS1-AS1, CXCR4, HNMT, SPOPL, ENSG00000228043, AC078851.1,
LRP1B, QTMAN-AS1, QTMAN, ZEB2, ENSG00000273537, ENSG00000277444, ACVR2A, ORC4, MBD5, ENSG00000231079, ENSG00000228236, LYPD6, MMADHC, MMADHC-DT, RBM43, NMI, CACNB4, ENSG00000283228, STAM2, AC079790.2, ARL6IP6, PRPF40A, ACVR1C, ACVR1, AC005042.2,
TANC1, MARCHF7, AC009961.1, RBMS1, TANK, ENSG00000224467, PSMD14-DT, PSMD14, DPP4, KCNH7, FIGN, COBLL1, AC019197.1, SCN2A, CSRNP3, TTC21B, ENSG00000236107, SCN9A, B3GALT1, AC073050.1, STK39, CERS6, SPC25, BBS5, ENSG00000251569,
FASTKD1, PPIG, PHOSPHO2, CFAP210, ENSG00000213160, SSB, METTL5, GORASP2, DCAF17, METTL8, CYBRD1, DYNC1I2, SLC25A12, HAT1, METAP1D, DLX1, MAP3K20, SP3, ENSG00000289296, LINC01960, OLA1, GPR155, AC010894.3, CHRNA1, CHN1,
ATF2, MIR933, AC096649.1, HOXD9, ENSG00000237380, HOXD3, HOXD1, HAGLR, MIR7704, ENSG00000218175, MTX2, LOC105373757, HNRNPA3, AC079305.3, MIR4444-1, NFE2L2, AC079305.1, IFT70B, IFT70A, RBM45, OSBPL6, CHROMR, PRKRA, PJVK, FKBP7,
ITGA4, ITPRID2, DNAJC10, FRZB, DUSP19, NUP35, ZNF804A, AC097500.1, FAM171B, ZSWIM2, MIR1245A, MIR1245B, WDR75, ENSG00000288866, ASNSD1, ASDURF, ENSG00000286165, ANKAR, OSGEPL1, OSGEPL1-AS1, PMS1, ORMDL1, AKAP19, HIBCH, ENSG00000290089,
NEMP2, NEMP2-DT, STAT1, NABP1, ENSG00000288900, TMEFF2, PCGEM1, SLC39A10, STK17B, HECW2, CCDC150, ENSG00000282836, GTF3C3, PGAP1, ENSG00000230482, ENSG00000225979, COQ10B, HSPE1, HSPD1, HSPE1-MOB4, C2orf69, LOC101927687, TYW5, MAIP1, SGO2,
NIF3L1, PPIL3, CFLAR-AS1, STRADB, TRAK2, ALS2, NOP58, AC064836.4, BMPR2, AC064836.3, FAM117B, ICA1L, CARF, WDR12, CYP20A1, ENSG00000289294, AC080075.1, RAPH1, AC009965.1, ENSG00000227946, INO80D, CMKLR2, ZDBF2, MIR3130-2, MIR3130-1,
AC008269.2, ENSG00000237892, CREB1, ENSG00000223725, METTL21A, CCNYL1, FZD5, PLEKHM3, CRYGC, IDH1, IDH1-AS1, PIKFYVE, PTH2R, MAP2, UNC80, RPE, KANSL1L, AC006994.2, ACADL, CPS1, LANCL1, SPAG16, ENSG00000196096, BARD1, SNHG31,
ABCA12, ATIC, LOC102724849, MREG, PECR, TMEM169, MARCHF4, SMARCAL1, ENSG00000235042, RPL37A, RPL37A-DT, ENSG00000233143, TNS1, GPBAR1, AAMP, PNKD, USP37, CNOT9, RNF25, STK36, TTLL4, LOC124906119, CDK5R2, FEV, CFAP65,
NHEJ1, ZFAND2B, ABCB6, TUBA4A, DNAJB2, AC114803.1, PTPRN, SPEG, GMPPA, AC053503.5, INHA, OBSL1, LOC105373888, ENSG00000231802, CT75, RNF228, FARSB, MOGAT1, ACSL3, ENSG00000278083, WDFY1, ENSG00000286239, MRPL44, FAM124B, DOCK10,
ENSG00000289265, RHBDD1, ENSG00000290086, MFF, MFF-DT, AGFG1, MIR5703, DNER, TRIP12, FBXO36, SLC16A14, PSMD1, NUCLEOLIN, MIR1244-1, COPS7B, PDE6D, DIS3L2, EIF4E2, TIGD1, MIR5001, EFHD1, ATG16L1, SCARNA6, DGKD, USP40,
HJURP, MSL3P1, ENSG00000279809, ENSG00000280744, AGAP1-IT1, COPS8, COPS8-DT, LRRFIP1, PER2, ENSG00000283635, IFT54, LINC02991, NDUFA10, ANKMY1, DUSP28, CAPN10, CAPN10-DT, GPR35, SNED1, AC093585.1, MTERF4, ENSG00000289253, PPP1R7, PASK, HDLBP,
SEPTIN2, FARP2, STK25, ENSG00000289555, DTYMK, ING5, D2HGDH, AC114730.1, NEU4, LOC124905349, ENSG00000233806, C20orf96, ZCCHC3, NRSN2-AS1, NRSN2, TRIB3, RBCK1, CSNK2A1, SCRT2, ENSG00000270299, FAM110A, PSMF1, AL110114.1, SDCBP2, SDCBP2-AS1,
STK35, ENSG00000226644, ENSG00000286022, AL121899.4, SNRPB, ZNF343, ENSG00000256566, NOP56, MIR1292, IDH3B, ENSG00000228293, ENSG00000241690, C20orf141, MRPS26, UBOX5, FASTKD5, LZTS3, ENSG00000289183, ITPA, ENSG00000289494, DNAAF9, ENSG00000288577, ATRN, ADISSP, SPEF1,
CDC25B, LINC01730, ENSG00000274949, AP5S1, MAVS, PANK2, ENSG00000229539, SMOX, ADRA1D, AL121757.2, LINC00654, GPCPD1, SHLD1, CHGB, TMX4, ENSG00000229766, PLCB4, LAMP5, LAMP5-AS1, PAK5, ANKEF1, AL354824.1, SNAP25, SNAP25-AS1, BTBD3,
TASP1, ESF1, NDUFAF5, KIF16B, AL049794.2, PCSK2, AL359511.3, RRBP1, SNX5, MGME1, ZNF133, DZANK1, POLR3F, RBBP9, SEC23B, LINC00652, LCDR, RIN2, AL121761.1, RN7SL690P, XRN2, AL117332.1, GZF1, NAPB, AL157413.1,
APMAP, AL035661.2, ENTPD6, NANP, ZNF337-AS1, ZNF337, ENSG00000226465, AL078587.1, AL078587.2, FRG1CP, ENSG00000291100, ENSG00000282870, ENSG00000282995, FRG1BP, HM13, COX4I2, BCL2L1, TPX2, ENSG00000289492, TTLL9, DUSP15, PDRG1, XKR7, AL031658.2, TSPY26P,
POFUT1, PLAGL2, AL121583.1, AL034550.1, NOL4L, ENSG00000286311, AL133343.1, CBFA2T2, PXMP4, ZNF341, LOC124904890, RALY-AS1, AL031668.1, EIF2S2, ASIP, AHCY, DYNLRB1, PIGU, ACSS2, MYH7B, GSS, TRPC4AP, MMP24OS, ENSG00000235214, EIF6,
GDF5, CEP250, ERGIC3, CPNE1, RBM12, RBM39, ENSG00000289872, AL035420.1, NORAD, EPB41L1, TGIF2, TGIF2-RAB5IF, DSN1, SAMHD1, RBL1, AL136172.1, SRC, BLCAP, AL109614.1, CTNNBL1, TTI1, RPRD1B, TGM2, SNHG17, SNHG11,
RALGAPB, ADIG, ENSG00000289012, PPP1R16B, SACK1D, DHX35, ENSG00000261431, AL023803.3, MAFB, AL035665.2, EMILIN3, AL049812.2, L3MBTL1, IFT52, Z98752.4, MYBL2, TOX2, JPH2, OSER1, OSER1-DT, FITM2, R3HDML, ENSG00000226243, TTPAL, PKIG,
ADA, TOMM34, STK4, STK4-DT, SDC4, SYS1, SYS1-DBNDD2, DBNDD2, PIGT, UBE2C, TNNC2, SNX21, ACOT8, ZSWIM3, ZSWIM1, CTSA, NEURL2, PLTP, PCIF1, ZNF335, SLC12A5, SLC12A5-AS1, ELMO2, ENSG00000283757, ZNF334,
AL133520.1, TP53RK, ENSG00000271784, NCOA3, AL357558.1, AL121888.1, PREX1, CSE1L, CSE1L-DT, STAU1, SLC9A8, UBE2V1, PEDS1-UBE2V1, PEDS1, AL161937.1, LINC01275, LINC01270, PTPN1, RIPOR3, RIPOR3-AS1, ADNP, ADNP-AS1, SALL4, ZFP64, AC006076.1,
PFDN4, RTF2, RAE1, RBM38, PMEPA1, NKILA, ANKRD60, VAPB, STX16, STX16-NPEPL1, GNAS, NELFCD, ENSG00000285091, ATP5F1E, ENSG00000289837, PRELID3B, AL035250.1, PHACTR3, SYCP2, FAM217B, PPP1R3D, MIR548AG2, MTG2, ENSG00000289537, LAMA5-AS1,
AL450469.1, SLCO4A1, AL357033.3, ENSG00000277496, OGFR, TCFL5, ENSG00000236527, DIDO1, GID8, AL096828.3, NKAIN4, ARFGAP1, KCNQ2, EEF1A2, LOC105372725, PPDPF, PTK6, FNDC11, GMEB2, MHENCR, STMN3, RTEL1, TNFRSF6B, ARFRP1, ZGPAT,
ENSG00000273154, TPD52L2, ENSG00000268858, ENSG00000290226, UCKL1, PRPF6, AL355803.1, TCEA2, RGS19, MYT1, HSPA13, AJ009632.1, MIR99AHG, APP, APP-DT, ADAMTS1, HEMK2, LTN1, RWDD2B, USP16, AF129075.2, CCT8, LINC00189, ENSG00000237138, MIS18A,
URB1, ENSG00000256073, SYNJ1, PAXBP1-AS1, IFNAR2, IFNAR2-IL10RB, ENSG00000223799, IL10RB, IFNAR1, ENSG00000289238, TMEM50B, DONSON, ITSN1, CRYZL1, ENSG00000237945, ATP5PO, AP000317.1, RCAN1, CBR1, ENSG00000289001, CBR3, CBR3-AS1, MORC3, AP000692.2, HLCS,
TTC3, PIGP, DSCR9, AP001432.1, VPS26C, AP001412.1, LOC105372802, ENSG00000288266, RPL23AP12, BRWD1, ENSG00000255568, GET1, GET1-SH3BGR, B3GALT5, B3GALT5-AS1, LOC124900473, AP001619.1, PRDM15, ZBTB21, ZNF295-AS1, RSPH1, RSPH1-DT, PDE9A, AP001628.2, NDUFV3,
PKNOX1, AP001046.1, LINC01679, MIR6070, PDXK, RRP1, RNU6-859P, PFKL, AP001062.3, LOC124905068, SLX9, LINC01547, ADARB1, ENSG00000289448, MIR6815, ENSG00000288885, AJ011931.2, COL6A1, AP001469.3, MCM3AP, YBEY, PCNT, LOC128092249, DIP2A, ENSG00000289421,
ENSG00000289511, ENSG00000283023, TMEM121B, LINC01664, HDHD5, HDHD5-AS1, ADA2, BCL2L13, BID, MICAL3, ENSG00000260924, ENSG00000289481, SLC25A1, CLTCL1, UFD1-AS1, C22orf39, UFD1, CDC45, CLDN5, GNB1L, ENSG00000289960, COMT, TXNRD2, ARVCF, TRMT2A,
RANBP1, MIR1286, DGCR6L, AC007663.3, RNY1P9, KLHL22, TMEM191A, CRKL, LZTR1, AC002470.1, P2RX6, ENSG00000284130, LRRC74B, ENSG00000206145, ENSG00000290799, UBE2L3, YDJC, SDF2L1, AP000553.3, LOC107985532, MIR301B, MIR130B, ENSG00000284630, PPIL2, AP000553.9,
PPM1F, ENSG00000224086, TOP3B, IGLVV-66, IGLV1-40, ZNF280B, PRAME, PRAME-AS, ENSG00000253590, ENSG00000211673, GNAZ, RSPH14, RAB36, ZDHHC8BP, ENSG00000227755, GUSBP11, ENSG00000290440, CHCHD10, SLC2A11, AP000350.5, GSTT4, GGT5, SNRPD3, GUCD1, GGT1,
LHFPL7, KIAA1671, AL022323.5, AL022323.2, LRP5L, GRK3, GRK3-AS1, TFIP11, TFIP11-DT, TPST2, CRYBB1, LINC01638, PITPNB, TTC28-AS1, ENSG00000277460, RN7SL162P, HSCB, CHEK2, CCDC117, XBP1, Z93930.2, EMID1, RHBDD3, EWSR1, AP1B1,
ENSG00000290778, THOC5, NIPSNAP1, NF2, CABP7, CABP7-DT, ZMAT5, UQCR10, AC004882.3, ASCC2, MTMR3, SF3A1, CCDC157, SEC14L2, MTFP1, GAL3ST1, PES1, SLC35E4, DUSP18, OSBP2, SMTN, SELENOM, INPP5J, LIMK2, PIK3IP1,
ENSG00000228839, PATZ1, ENSG00000213888, DRG1, SFI1, PISD, PRR14L, YWHAH-AS1, AL008719.1, ENSG00000230866, RFPL2, SLC5A4-AS1, FBXO7, TIMP3, LARGE1, HMGXB4, TOM1, AL008635.1, MIR3909, Z82244.2, HMOX1, ENSG00000288777, RBFOX2, Z95114.4, APOL2,
MYH9, MYH9-DT, AL022313.2, TXN2, FOXRED2, IFT27, MPST, TST, SSTR3, MFNG, AL022315.1, GGA1, PDXP-DT, PDXP, ENSG00000100101, NOL12, TRIOBP, ANKRD54, EIF3L, MICALL1, POLR2F-AS1, PLA2G6, CBX6, TAB1, MIEF1,
RPS19BP1, TNRC6B, ENSG00000261202, ADSL, ENSG00000284431, ST13, XPNPEP3, RANGAP1, ACO2, PHF5A, CSDC2, LOC105373044, SREBF2, CENPM, SMIM45, TCF20, LOC101927344, PACSIN2, TSPO, TTLL12, EFCAB6, EFCAB6-DT, SAMM50, PARVB, RTL6,
PRR5, PHF21B, NUP50, NUP50-DT, AL008718.2, SIRAL2, ATXN10, LOC124905134, AL121672.1, MIRLET7A3, CDPF1, ENSG00000289858, TTC38, GTSE1, GTSE1-DT, LINC02925, GRAMD4, TBC1D22A, TRCR1, BRD1, BX539320.1, TTLL8, TRABD, HDAC10, MAPK12,
SCO2, CIMAP1B, SYCE3, CHKB, CHKB-DT, MAPK8IP2, RPL23AP82, CHL1, ENSG00000224318, TRNT1, CRBN, ENSG00000144455, ITPR1, ITPR1-DT, LOC124906209, BHLHE40, BHLHE40-AS1, ARL8B, GRM7, AC077690.1, AC023481.1, ENSG00000227110, OXTR, MTMR14, CPNE9,
AC022382.2, BRPF1, OGG1, TADA3, ARPC4, ARPC4-TTLL3, TTLL3, RPUSD3, JAGN1, PRRT3, AC022007.1, FANCD2, ENSG00000291078, VHL, TATDN2, ENSG00000272410, ENSG00000289763, GHRL, SEC13, ATP2B2, SLC6A11, SLC6A1, ENSG00000287964, HRH1, ATG7,
VGLL4, TAMM41, FANCD2P2, SYN2, TSEN2, MKRN2, RAF1, ENSG00000290072, CAND2, RPL32, SNORA7A, IQSEC1, ENSG00000231362, CHCHD4, TMEM43, XPC, LSM3, GRIP2, NR2C2, FGD5-AS1, MRPS25, EAF1, METTL6, HACL1, BTD,
ENSG00000270409, ENSG00000279465, ENSG00000290787, ANKRD28, AC090945.1, PLCL2, TBC1D5, LOC105376975, SATB1, SGO1, ENSG00000231304, ZNF385D, UBE2E2, UBE2E2-DT, RNU6-922P, NKIRAS1, ENSG00000265028, ENSG00000272554, RNA5SP125, RARB, TOP2B, MIR4442, NEK10, AC099535.2, SLC4A7,
ENSG00000223968, CMC1, AZI2, ZCWPW2, ENSG00000283563, RBMS3, RBMS3-AS3, RBMS3-AS1, KLHL25P1, STT3B, ENSG00000288926, CMTM8, AC097639.1, CMTM7, CMTM6, DYNC1LI1, CNOT10, GLB1, TMPPE, SUSD5, FBXL2, LOC124909362, UBP1, CLASP2, PDCD6IP,
PDCD6IP-DT, MLH1, EPM2AIP1, LRRFIP2, ENSG00000290046, PLCD1, ACAA1, MYD88, OXSR1, XYLB, ACVR2B-AS1, SCN5A, ENSG00000231243, GORASP1, TTC21A, SLC25A38, AC104850.2, RPSA, LOC124900557, ENSG00000291315, ENSG00000223797, ZNF619, ZNF620, ZNF621, CTNNB1,
ULK4, VIPR1, SS18L2, CCDC13, AC099329.1, GASK1A, SNRK, ABHD5, TCAIM, AC104187.1, ZKSCAN7, ZNF660, ENSG00000186448, ENSG00000233509, ZNF35, ZNF502, ZNF501, TMEM42, MIR564, LIMD1, FYCO1, ENSG00000288717, AC104304.3, TMIE, PTH1R,
MYL3, NBEAL2, SETD2, ENSG00000227398, KIF9, ELP6, CSPG5, SMARCC1, DHX30, VPS26BP1, MAP4, CDC25A, ZNF589, NME6, ENSG00000289043, TREX1, PFKFB4, COL7A1, UQCRC1, SLC26A6, NCKIPSD, IP6K2, PRKAR2A, PRKAR2A-AS1, ARIH2,
ARIH2OS, WDR6, NDUFAF3, DALRD3, MIR425, MIR191, IMPDH2, AC137630.3, QRICH1, ENSG00000290315, QARS1, LAMB2, CCDC71, KLHDC8B, C3orf62, NICN1, ENSG00000283189, DAG1, BSN, BSN-DT, APEH, RNF123, MST1, AMIGO3, ENSG00000244730,
IP6K1, MIR5193, TRAIP, CAMKV, MST1R, AC105935.1, MON1A, RBM6, RBM5, RBM5-AS1, MIR5787, GNAI2, LINC03143, SEMA3B, MIR6872, IFRD2, HYAL1, RASSF1, RASSF1-AS1, NPRL2, CYB561D2, ENSG00000272104, TMEM115, RNA5SP131, HEMK1,
AC096920.1, CISH, MAPKAPK3, ENSG00000240959, DCAF1, TEX264, LOC124906237, PARP3, RRP9, PCBP4, ABHD14B, ABHD14A-ACY1, ABHD14A, ENSG00000272762, ACY1, ENSG00000285685, POC1A, ALAS1, WDR82, ENSG00000242797, PHF7, UQCC5, GLT8D1, SPCS1, NEK4,
ITIH4, RFT1, PRKCD, AC097015.1, ENSG00000240708, CCDC66, TASOR, ARHGEF3, AC097358.2, IL17RD, APPL1, HESX1, ARF4, ENSG00000272146, DENND6A, DENND6A-DT, FLNB, PDHB, CFAP20DC, ENSG00000243295, FHIT, PTPRG, CEP15, PTPRG-AS1, MAGI1-AS1,
MAGI1, KBTBD8, AC020655.1, SUCLG2, SUCLG2-DT, TMF1, UBA3, FRMD4B, MITF, RNPC3P1, FOXP1, LOC105377155, EIF4E3, LINC00877, LINC00870, AC112219.2, AC104435.2, PPP4R2, PDZRN3-AS1, PDZRN3, ENSG00000278934, ENSG00000242741, FAM86DP, LINC02018, ENSG00000241622,
RPL23AP49, ZNF717, ROBO2, ROBO1, GBE1, CADM2, CGGBP1, ZNF654, LOC128031834, ENSG00000241535, C3orf38, PROS1, ARL13B, NSUN3, DHFR2, ARL6, CRYBG3, ENSG00000282527, CLDND1, CLDND1-AS1, GPR15, CPOX, DCBLD2, AC091212.1, TBC1D23,
AC129803.1, NIT2, LNP1, TMEM45A, SENP7, PCNP, ZBTB11, ZBTB11-AS1, NXPE3, NFKBIZ, ENSG00000241754, ALCAM, CBLB, ENSG00000288848, IFT57, CIP2A, DZIP3, RPSAP29, TAGLN3, C3orf52, ENSG00000283669, CD200, GTPBP8, AC074044.1, NEPRO-AS1,
LINC02044, BOC, SIDT1, USF3, ATP6V1A, NAA50, AC108693.2, QTRT2, CCDC191, AC093010.2, TIGIT, ENSG00000241295, ZBTB20, AC026341.1, ENSG00000288896, AC092468.1, LOC105374058, B4GALT4, ARHGAP31-AS1, POGLUT1, TIMMDC1, ENSG00000272662, POPDC2, CFAP91, ENSG00000285585,
GSK3B, GSK3B-DT, GPR156, LRRC58, BTNL12P, FSTL1, STXBP5L, AC072026.2, EAF2, IQCB1, FAM162A, MIX23, KPNA1, LOC107984000, PARP9, DTX3L, SLC49A4, HSPBAP1, LINC02035, MIR7110, HACD2, ENSG00000239523, CCDC14, ROPN1, KALRN,
UMPS, ENSG00000288713, SNX4, OSBPL11, FAM86JP, LINC02614, AC092903.2, ALG1L1P, SLC41A3, SLC41A3-AS1, ALDH1L1-AS1, ALDH1L1, ALDH1L1-AS2, LOC105374088, CHCHD6, ENSG00000280053, PRR23E, TPRA1, ABTB1, RNU6-823P, EEFSEC, RUVBL1, RPN1, RAB7A, ENSG00000243022,
ENSG00000290241, ACAD9-DT, ACAD9, COPG1, HMCES, AC137695.3, ENSG00000206417, H1-10, RPL32P3, MBD4, IFT122, RN7SL752P, TMCC1, TMCC1-DT, FAM86HP, PIK3R4, ATP2C1, LOC100420298, NUDT16, NUDT16-DT, MRPL3, LOC105374114, CPNE4, DNAJC13, UBA5,
ACAD11, NPHP3, NPHP3-ACAD11, TMEM108, CDV3, TOPBP1, ENSG00000291042, AMOTL2, ANAPC13, CEP63, ENSG00000288700, PPP2R3A, MSL2, STAG1, STAG1-DT, SLC35G2, ENSG00000286396, ARMC8, MRAS, FAIM, PIK3CB, MRPS22, COPB2, COPB2-DT, RBP1,
AC110716.1, CLSTN2, SLC25A36, SPSB4, ZBTB38, RASA2, LRRC78P, RNF7, ENSG00000285558, ATP1B3, TFDP2, GK5, XRN1, ATR, PLS1, PCOLCE2, DIPK2A, PLSCR1, GYG1, WWTR1, COMMD2, RNF13, ENSG00000242791, ENSG00000241143, TSC22D2,
SERP1, EIF2A, ERICH6, ERICH6-AS1, SIAH2, ENSG00000289005, MED12L, MBNL1, MBNL1-AS1, P2RY1, RAP2B, AC117394.2, ENSG00000289885, RPL21P42, PLCH1, MISO1, SLC33A1, ENSG00000284952, LOC105374174, AC091607.2, KCNAB1, TIPARP, LINC00886, ENSG00000240875, LEKR1,
LINC02029, CCNL1, VEPH1, RSRC1, RARRES1, LOC100287290, MFSD1, AC080013.5, PPM1L, ENSG00000260572, B3GALNT1, NMD3, SPTSSB, LINC01322, PDCD10, SERPINI1, AC026353.1, GOLIM4, AC069243.1, ENSG00000206120, AC007849.1, TERC, Telomerase-vert, LRRC34, LRRIQ4,
SEC62, FHL1P1, PHC3, PRKCI, CLDN11, ENSG00000285218, SLC7A14, EIF5A2, AC061708.1, PLD1, FNDC3B, NCEH1, AC108667.2, NLGN1, ENSG00000226779, RNU6-1233P, LINC00578, LINC02015, ZNF639, MFN1, CCDC39-AS1, CCDC39, ENSG00000241098, ATP11B, ENSG00000240063,
DCUN1D1, MCCC1, MCF2L2, SNHG33, ENSG00000243584, KLHL24, YEATS2, PARL, RPSAP31, ENSG00000283765, ABCC5, EEF1A1P8, AP2M1, ABCF3, VWA5B2, ALG3, EEF1AKMT4, EEF1AKMT4-ECE2, PSMD2, EIF4G1, FAM131A, THPO, ENSG00000289500, EPHB3, MAGEF1,
LOC107986163, LINC02069, C3orf70, TMEM41A, TMEM41A-DT, LIPH, SENP2, TRA2B, ETV5, LINC02052, DNAJB11, TBCCD1, EIF4A2, AC112907.3, RPL39L, BCL6, ENSG00000289331, ENSG00000290021, ENSG00000234076, PYDC2, OPA1, EEF1A1P23, LINC02026, ENSG00000225742, ENSG00000214145,
AC106706.1, LINC01968, AC106706.2, XXYLT1, SDHAP2, AC233280.1, TNK2, ENSG00000224614, ENSG00000289747, SDHAP1, TFRC, PCYT1A, DYNLT2B, TM4SF19-AS1, ENSG00000272741, RN7SL738P, UBXN7, UBXN7-AS1, RNF168, NAA50P2, FBXO45, WDR53, ENSG00000232065, PIGX, CEP19,
PAK2, NCBP2, NCBP2AS2, PIGZ, MELTF-AS1, DLG1, DLG1-AS1, ENSG00000272989, SDHAP4, RUBCN, FYTTD1, LRCH3, ZNF732, PIGG, ZNF721, ENSG00000242686, PCGF3-AS1, ENSG00000289983, IDUA, MAEA, SLBP, LETM1, NSD2, NELFA, NICOL1,
AL136360.2, POLN, HAUS3, ENSG00000290263, MXD4, RNF4, ENSG00000249673, ENSG00000216560, FAM86EP, ENSG00000253917, ENSG00000288589, TMEM128, ENSG00000289032, NSG1, STX18-IT1, STX18, STX18-AS1, MSX1, LINC01587, CRMP1, JAKMIP1-DT, ENSG00000288588, WFS1, PPP2R2C, BLOC1S4,
TBC1D14, AC097382.3, GRPEL1, AFAP1, MIR95, ABLIM2, SH3TC1, ACOX3, TRMT44, FAM86KP, LOC105369250, WDR1, ENSG00000289865, BOD1L1, MIR5091, CPEB2-DT, CC2D2A, ZBED11, ENSG00000288606, QDPR, NACAP5, LAP3, MED28, MED28-DT, NCAPG,
DCAF16, LCORL, SLIT2, PACRGL, KCNIP4, ENSG00000248343, ADGRA3, LGI2, PI4K2B, SEPSECS, ENSG00000281501, ZCCHC4, ANAPC4, LINC02357, RBPJ, STIM2, RELL1, PGM2, TBC1D1, ENSG00000231160, KLHL5, WDR19, ENSG00000249207, RFC1, PDS5A,
N4BP2, ENSG00000205794, AC095057.2, LINC02265, RBM47, NSUN7, ENSG00000287182, LIMCH1, AC108050.1, ENSG00000249081, PHOX2B, PHOX2B-AS1, TMEM33, ENSG00000249771, SLC30A9, ENSG00000249212, SHISA3, GUF1, COMMD8, LOC107986277, ATP10D, ENSG00000286294, CORIN, NFXL1, NIPAL1,
CNGA1, TEC, OCIAD2, USP46, USP46-DT, SNORA26, DANCR, LOC107986281, MIR4449, RASL11B, FIP1L1, ENSG00000282278, LNX1, AC105384.1, SRD5A3, ENSG00000288695, TMEM165, SRD5A3-AS1, CLOCK, ENSG00000272969, CEP135, EXOC1-AS1, ENSG00000283156, ENSG00000290817, PAICS,
PPAT, SPMAP2L, HOPX, SPINK2, POLR2B, AC105390.1, CENPC, UBA6, UBA6-DT, UTP3, RUFY3, AC009570.1, GRSF1, ADAMTS3, COX18, ANKRD17, ANKRD17-DT, MTHFD2L, AC093677.2, RCHY1, THAP6, CDKL2, G3BP2, USO1, NUP54,
ENSG00000286074, SCARB2, FAM47E, FAM47E-STBD1, STBD1, ENSG00000289515, CCDC158, CCNI, ENSG00000289496, CNOT6L, ENSG00000289379, FRAS1, LOC101928893, AC112253.1, BMP2K, BMP2K-DT, PAQR3, ENSG00000249307, AC092542.1, ANTXR2, PRDM8, PRDM8-AS1, FGF5, ENOPH1, HNRNPDL,
SEC31A, THAP9-AS1, PLAC8, HELQ, MRPS18C, ABRAXAS1, WDFY3, WDFY3-AS2, MAPK10, PTPN13, AFF1, C4orf36, KLHL8, AC108516.1, HSD17B11, NUDT9, HERC6, PYURF, PIGY, PIGY-DT, HERC3, TIGD2, SNCA, CCSER1, GRID2,
ENSG00000250655, STPG2, RAP1GDS1, ENSG00000289532, METAP1, ADH5, LOC100507053, H2AZ1, ENSG00000245322, DDIT4L, DDIT4L-AS1, AC097459.1, SLC39A8, NFKB1, AF213884.3, MANBA, UBE2D3, CISD2, SLC9B2, CXXC4-AS1, PPA2, GSTCD, INTS12, TBCK, AIMP1,
DKK2, DKK2-AS2, HADH, CYP2U1-AS1, OSTC, SEC24B-AS1, MCUB, CASP6, PLA2G12A, ENSG00000288913, TIFA, ZGRF1, LARP7, AC106864.1, MIR8082, ARSJ, LOC105377378, TRAM1L1, NDST3, ENSG00000291201, METTL14, METTL14-DT, SEC24D, SYNPO2, USP53,
ENSG00000178636, GTF2IP12, ENSG00000291203, PDE5A, MAD2L1, ENSG00000250938, PRDM5, ANXA5, FGF2, SPRY1, ANKRD50, INTU, HSPA4L, MFSD8, ABHD18, LARP1B, JADE1, SCLT1, C4orf33, ENSG00000280059, NOCT, ELF2, ENSG00000288785, NDUFC1, NAA15,
RAB33B, RAB33B-AS1, ENSG00000286320, RN7SKP253, ENSG00000290022, CLGN, ELMOD2, TBC1D9, ENSG00000273472, RNF150, GAB1, SMARCA5, ENSG00000245112, ENSG00000151611, ENSG00000249245, LSM6, SLC10A7, TMEM184C, ENSG00000251298, PRMT9, DCLK2, LRBA, GATB, AC080078.1, FBXW7,
MIR4453HG, MIR4453, TMEM154, TRIM2, MND1, TLR2, MAP9, GUCY1A1, GUCY1B1, CTSO, GRIA2, PPID, FSTL5, TMA16, FAM218A, TMEM192, CPE, DDX60, DDX60L, PALLD, SH3RF1, NEK1, CLCN3, HPF1, ENSG00000229204,
GALNT7-DT, HMGB2, ENSG00000288728, SAP30, SAP30-DT, LINC02269, LOC105377543, WDR17, NEIL3, AGA, DCTD, CDKN2AIP, STOX2, ENSG00000283355, AC099343.2, ENSG00000271538, MIR3945HG, MIR4455, LRP2BP, ANKRD37, UFSP2, CFAP96, PDLIM3, SORBS2, CYP4V2
